Organism: Homo sapiens
Source: ChEA3 tissue library, circulatory
Content: genes co-expressed with the factor in samples of this tissue

Co-expressed genes (300):
FANCF, ZNF2, COG8, UBXN6, MTHFSD, FAM110D, HOMEZ, TBX6, ZNF317, FIS1, RAD52, VN1R66P, ZDHHC8BP, IL1RAPL1, AC016907.2, ARHGAP42P3, CKBP1, OR4R3P, PHB1P14, PPATP2, RP11-229C3.4, RP11-453N3.1, RP11-768G3.1, XXBAC-BPGBPG34I8.2, PLAG1,
METTL2A, AC004386.3, ACTR3BP3, AF254982.2, GLUD1P9, HMGB1P25, HSFY4P, HSFY6P, KRT16P5, MEP1AP4, MTHFD2P2, OR8B6P, RP11-113D6.3, RP11-1217F2.19, RP11-200A13.3, RP11-218D6.3, RP11-248E9.1, RP11-2L13.1, RP11-643N23.1, RP11-726G23.2, RP3-437C15.2, AC073055.2, DMWD, AARS1P1, ABC12-47043100G14.2,
ABHD17AP7, AC003958.6, AC004062.2, AC004866.1, AC005040.3, AC005042.1, AC005176.1, AC005176.3, AC005178.1, AC005626.3, AC005741.2, AC005777.3, AC005794.1, AC006070.12, AC006133.7, AC006328.1, AC006328.9, AC006335.10, AC006390.4, AC006499.9, AC007115.3, AC007322.1, AC007322.3, AC007322.5, AC007742.3,
AC007967.2, AC007967.4, AC008622.1, AC008641.1, AC008984.7, AC009161.1, LINC03052, AC009237.6, AC009477.7, AC009480.4, AC009491.1, AC009892.2, AC009947.5, AC009969.1, AC010086.5, AC010141.1, AC010141.6, AC010141.8, AC010154.2, AC010518.2, AC010518.3, AC011233.2, AC011380.1, AC012005.2, AC012075.1,
AC012363.1, AC013410.2, AC013442.1, AC015818.6, AC016734.1, AC018696.4, AC018880.1, AC018902.1, AC019185.3, AC022210.1, AC023274.4, AC023274.6, AC024082.3, AC026449.1, AC027124.2, AC027124.3, AC053503.2, AC055866.1, AC062016.3, AC063956.1, AC063956.2, AC068287.1, AC069499.1, AC073130.2, AC073464.6,
AC078974.2, AC087499.8, AC087651.1, AC090955.5, AC091069.1, AC091304.1, AC092170.1, AC092601.1, AC092628.3, AC097463.2, AC097499.2, AC098784.1, AC103563.3, AC103563.6, AC104581.1, AC105009.1, AC106901.1, AC112719.1, AC114755.2, AC126407.1, AC127391.3, AC133104.2, AC136616.3, AC137675.1, AC138623.1,
AC171558.2, ADAM20P3, AF196972.10, AF228730.5, AF238380.8, AGPAT5P1, AL031601.4, AL049872.1, AL135842.1, AL138751.1, AL158839.1, AL162426.1, AL356135.1, AL591704.7, AL645922.1, AP000244.11, AP000350.8, AP000567.27, AP000648.3, AP000705.6, AP000859.4, AP001506.1, AP001888.1, AP006294.2, AP1B1P2,
APOOP3, ARAFP1, ARAFP2, ARAFP3, ARL2BPP7, ARL2BPP8, ARL5AP1, ATP5MC1P8, ATP6V0E1P4, B3GNT2P1, BCRP9, BNIP3P31, BOD1P2, BOLA3P1, BPY2DP, BRD9P1, BRK1P2, BRWD1P1, BRWD1P2, BTBD7P2, BTG4P1, BUB1P1, C1QL1P1, CDRT15P5, C2orf69P4,
CALML5, CDY12P, CDY13P, CDY14P, CDY15P, CDY17P, CDY19P, CDY1B, CDY23P, CDY2B, CDY5P, CDY8P, CDY9P, CEND1P1, CFTRP3, CH17-132F21.4, CH17-184J24.2, CH17-184J24.3, CH17-184J24.4, CH17-184J24.5, CH17-212P11.6, CH17-212P11.8, CH17-220P3.1, CH17-220P3.2, CH17-220P3.3,
CH17-223I5.1, CH17-223I5.10, CH17-223I5.7, CH17-333M13.2, CH17-60O17.6, CHEK2P3, CHEK2P4, CLUHP2, COX6CP8, CR753845.1, CR759815.1, CR847794.1, CRIP1P1, CRYGEP, CRYGGP, CST11, CST9LP2, CSTP1, CT45A8, CT45A9, CT476828.1, CT476828.10, CT476828.11, CT476828.12, CT476828.13,
CT476828.14, CT476828.15, CT476828.16, CT476828.17, CT476828.18, CT476828.19, CT476828.2, CT476828.22, CT476828.23, CT476828.24, CT476828.25, CT476828.3, CT476828.4, CT476828.6, CT476828.7, CT476828.8, CT476828.9, CT47A1, CT47A10, CT47A2, CT47A3, CT47A4, CT47A5, CT47A6, CT47A7,
CT47A8, CT47A9, CTA-21C21.1, CTA-415G2.2, CTB-47B8.4, CTB-60E11.12, CTB-83J4.3, CTC-233O10.1, CTC-258N23.3, CTC-281M20.3, CTC-394G3.1, CTC-457E21.4, CTC-457E21.7, CTC-550B14.10, CTC-575C13.3, CTC-661I16.2, CTD-2008P7.7, CTD-2031P19.4, CTD-2054H24.1, CTD-2057D4.2, CTD-2132H18.3, CTD-2132H18.5, CTD-2151A2.2, CTD-2151A2.3, CTD-2151L9.2

Transcription factor: ZNF747 (zinc finger protein 747)
